microRNA set: NKX3-2
Species: Homo sapiens
Database: miEAA, miRTarBase mature

microRNAs (9):
hsa-miR-4719, hsa-miR-582-5p, hsa-miR-335-5p, hsa-miR-181a-5p, hsa-miR-26b-5p, hsa-miR-513b-5p, hsa-miR-4762-5p, hsa-miR-2681-5p, hsa-miR-101-3p
